# StemCell_Nuytten08_2072genes

Organism: Homo sapiens
Source: GeneSigDB
Tissue: Stem Cell
Study organism: Human
Platform: Agilent_HumanGenome
Source paper: PMID 17724462, TableS21

Table S2 List of all genes with a significantly changed expression level after the knockdown of EZH2  as determined by SAM analysis (P< 0.05)

Genes (1825):
CEP41, RBBP5, BBC3, MRPL1, STIP1, TTK, YKT6, NDE1, EDEM1, SLC7A11, ABCC5, FLOT1, DYRK3, STT3B, TMBIM1, CCM2L, UCHL3, ST6GAL2, HSD17B11, MAL2, CKS1B, CYB5A, PPIF, COPE, MALT1,
DEAF1, SPA17, MAP3K14, CTBP2, GCN1, OAS3, CREB3L2, POLR2G, GRHPR, PRNP, RNF167, FANCE, APOA1, RPL41, TRHDE, CD58, TRIM23, DZIP3, ZSCAN32, LHFPL6, CD44, OSGEP, CFL2, PIGP, C12orf57,
LRPAP1, LAT2, JKAMP, CNIH1, CPT1C, WEE1, METAP1D, RHOC, LIN9, TMEM109, FGF7, MAP3K13, HS6ST2, ROR1, INHBB, PCDH18, RAMAC, GLB1, FTHL17, CSF1, RCVRN, FAM120AOS, PLK2, P4HA1, SLC71A1,
CD83, G0S2, TRIM22, CD47, LGALS8, GPRC5B, HLA-C, CCDC167, FIBP, CYB561, KCNAB2, RNF2, TESMIN, AUH, APOH, SLC13A5, RPS5, TCF7, APOD, YWHAZ, SYPL1, TYMS, XAF1, DDX59, MTIF3,
AHRR, TGFB1I1, PAPLN, MPZL1, ADD3, SERPINB2, CDC42EP3, CEP250, SH2D5, RPL5, GRPEL2, DHRS9, GRK5, HSD17B2, APP, LXN, WDR77, DUS1L, APLN, UBFD1, ASIC1, CENPH, LIPA, NRP1, RFNG,
POP4, ZNF395, NBR1, TBP, COPS5, FRZB, CDC25C, TNS1, RLF, NMT1, PDZRN3, DPY19L4, BANF1, ARL6IP1, TUBB2B, YOD1, SERPINA3, CCDC6, TWF2, SLC2A4RG, TXN2, PTPN1, KCNB1, SP100, DACH1,
SAT1, RAD51C, TCF7L2, SERPINI1, PHC1, ZNF121, GSPT1, DCUN1D1, IL4I1, CENPL, CXCL1, EFHC1, THADA, GPD2, ARL1, KIF5B, PWP2, EDN1, PRSS35, TSPAN2, FCGR3A, ESAM, CLEC7A, ATOSB, TSPAN6,
REEP3, HP, CLASP2, EIF2S1, STK40, VASN, PDZRN4, TJP1, PPT2, IFI16, BLM, NDC80, LGMN, GDI2, TMEM177, PFKFB2, RC3H1, IDI1, DNMT3A, PLPP1, ETV4, INSIG2, PSKH1, TBL1XR1, WDR26,
DROSHA, RABEPK, TRPC1, CCNB1, RNF7, NEURL1, NNMT, GDI1, AGPAT3, C1orf116, NEK2, SAP18, CENPS, EIF5, SPIN3, NUP43, NR2F2, FAM131B, CCT2, CDC25A, WDR76, BBS5, PAQR3, MAP7, PLPP6,
SMIM15, KNTC1, AGT, CREBL2, CCDC138, COL6A2, LAT, URB1-DT, MSMB, FAM13A, MCUB, FYB1, FAM3C, NAXE, MCM4, CATSPER1, KIAA0040, MDC1, PTBP1, MAP4K4, DNAJB5, SCARB1, BORA, ADRB2, USP36,
RAC1, TMEM45A, NSD2, OIP5, F2R, LZTFL1, B4GALT5, GLT8D1, TIMELESS, TP53BP2, MAP7D2, RORA, GRM5, B4GALT6, MRPS25, IL24, ANXA4, MGAT2, TANK, PTBP2, TFRC, OTULINL, ZEB1, AURKB, GCNT2,
BMF, LIFR, SMC3, PLK1, SRF, PIH1D1, RPS6KA5, IRF2, EFHD2, NDRG1, HIRA, USP41P, NR1H3, NDUFB11, RP2, PLAT, CITED4, CTSC, ENO1, ZNFX1, MMP7, TMEM256, H4C4, PSMB4, UBE2B,
PAPOLA, THBS1, TASP1, KIF13A, NASP, MIA3, KIF3A, GNAS, FUBP3, TM4SF1, CANX, NCOA3, CAST, OAZ2, FBXL12, EGLN1, ACOT2, NOL4L, FLCN, CTTN, BTN3A3, PBX1, MATCAP1, ELOVL4, TMEM97,
DCUN1D3, PSMF1, CENPF, RNMT, SNU13, KIFC1, DPYSL5, RBM25, WDR27, TCF4, OAS1, STIL, CNIH3, SDHAF3, C1QB, ARHGEF10, SLC35B2, C5orf15, AK2, ARMC7, COPS7B, ZWILCH, RCN2, REV3L, PROP1,
THOP1, BAG2, MCM7, PTGFR, PCMTD2, NEK6, RMDN1, TAP1, PTP4A2, JUNB, NIPSNAP3A, SETMAR, HES1, RRP1B, ROCK2, CDK5, KLF6, ZNF302, FANCG, PTPRF, NRXN3, PDZD8, HCLS1, PABPC5, CLN5,
STX7, ZNF654, THAP10, ZDHHC21, SYNE2, PHLDB2, TRA2A, C1orf56, EHHADH, VGLL4, TDRD7, TM2D3, FOXM1, NFE2L1, EBNA1BP2, TFDP1, CCNK, HBA1, CSF1R, NUAK1, ALDH1A1, RGS20, LAMP3, FNDC3B, LOXL1,
KITLG, MOSPD1, MT1G, OPTN, NADK, SEL1L3, RESF1, SLC16A9, ATP2C1, ITGA6, MMP13, PML, DNAH2, LIMK1, WWC2, PPIC, EPHB2, RYR3, BRCA2, TRNT1, NEIL3, GPRC5C, SBNO1, ANPEP, NINJ1,
PPFIA4, SLC16A7, KLHL4, VPS26B, SPTSSA, TBC1D8B, NMRK1, HEATR1, LAMA3, ATP6V1G1, RBM8A, RPA3, ZBTB1, RFWD3, ACY1, PAH, HOXA3, SMCO4, TSPAN3, ALDH3A2, SNAPC5, PTGES3, FZD6, CDC20, STX3,
PPP1R26, TOMM22, C3, CDC42EP2, PEX19, IDNK, KRT19, SLC22A7, FAM241A, RPL15, PKD1, RPL39L, ADM, KIF22, TNFAIP3, TSC1, KLK10, WDR89, FOS, USP11, IL1B, CCR1, PDGFRA, PPP1R35, IMPA2,
FZD8, IMPDH2, RMI2, PLCXD1, DNAAF4, ITGA1, MRPL50, SUB1, H2AJ, CEP55, BGLAP, ARL3, SPINK1, METTL17, SSBP2, VEZT, PAPOLG, ANKRD30B, ANKRD46, OXSR1, TLR3, AIG1, ACYP2, ADAM17, FANCA,
BCL10, SLC30A5, IGF2R, SLC22A5, MREG, MAP2K6, PIMREG, CCDC43, EIF2AK1, TCF20, TIMM10, NIPSNAP1, C5, WBP1L, ITGB3BP, OXCT1, GBP4, COL6A1, MORF4L1, NIN, VPS35, PHLDA2, HOOK1, SLC7A1, GTSE1,
THSD1, GNAQ, TOMM6, NUDT1, UBE4B, RABGGTB, GATA6, UBE2L6, PCK2, ITIH2, PMAIP1, CDK2AP2, SPSB1, GALNT1, SLC16A4, PRPF40A, F12, RAB24, SPAG9, VAMP4, CDKN3, MSRA, MEIS2, KPNA5, MYH9,
QDPR, S100A6, NREP, CLSPN, APOL6, SP140, H4C3, WNK4, BIRC2, CAPRIN2, TMC8, TTC19, SLC16A3, DSN1, SAE1, RPL7A, PCDH9, RAP2A, ACOX3, SOCS5, CDCA8, EPHA2, NBL1, CRLF1, IL32,
CSE1L, INPP5F, USP42, ZNF587, ROBO1, CASP7, ZNF704, ZBED4, RPL38, TCEAL1, PTGES, MOXD1, ZNF784, ALB, NLRP3, THEMIS2, NDUFA12, GIT2, EVC, PAIP2B, TBL1X, OVOL2, PNRC1, MCM2, BLCAP,
C4A, APOE, TUBGCP3, RPN2, HLA-E, CGREF1, C1R, SPINT1, YWHAH, ODF2, CGGBP1, SLC26A2, CNOT9, ETS2, LMNB1, NAP1L5, TFG, C11orf24, FTL, COMMD6, TMEM64, PAGR1, MESP1, SOD3, NFU1,
RABEP1, PSEN2, ICAM1, CCDC136, HLA-DQA1, AADAT, RPS10, NEFL, TMEM106B, KLC1, SQSTM1, FRMD4A, ZNF177, ARRDC3, BUB3, AOPEP, FIRRM, SQOR, RNASEH2A, POLD1, PRPSAP1, NEK9, NELFE, RAB8B, VAPA,
H2AX, DHRS7B, RPAIN, RGL3, KCTD2, THAP5, USB1, ZFTRAF1, HK2, TCERG1, CYLD, INHBA, PBXIP1, ANGPTL4, WARS1, PRKAB2, PRIM1, IGSF3, HRK, TTC39C, C9orf40, SMIM7, TMEM63B, SYNJ2BP, GBX2,
SNRPB, XPO6, SLC25A43, SLC9B2, SERPINB1, HSP90B1, LRFN3, CHAF1A, PLAGL1, TACC3, MT1X, MUC5AC, RBPJ, RAB13, OSGEPL1, IL15RA, HSF2BP, TSPAN8, HPRT1, FGF1, TNFRSF19, PDK1, ENO2, APC2, CACNB2,
ACTL6B, BPNT2, MAN1A1, CAP2, CYB5R3, RANBP3, LNPK, ATP6AP1, SORCS2, ZNF721, ZMYM2, POT1, SAMM50, GNB1, THYN1, CPS1, MXRA7, TLR2, SLC44A1, SLC41A2, ZDHHC3, BET1L, EXO1, DNAJB4, CLDN1,
QKI, NUP155, TFAM, ATP6V1C1, DTL, TRIM33, DEPDC1B, DAGLA, B3GNT1, SPAG5, SLC1A3, CANT1, TGFB3, ADPGK, RBM11, ECT2, TGFBR2, MT1B, AGRN, TMEM140, MUTYH, WWP1, MAX, ATPAF1, RIMKLA,
CBX5, ACADSB, BAG4, FMN2, C11ORF48, ATP10D, PLA1A, IGFBP3, SLC25A36, RIPK2, MAT2B, ISOC1, SLC31A2, NUP98, PXK, GPR107, ARHGAP17, SAMD9L, ZFAND2A, PMF1, STAT1, LDHA, SLC39A13, ENOPH1, MBTPS1,
RPL18, BAZ1B, GJA1, SGTB, RP5-1187M17.10, SELENOW, ACE2, TMEM127, SHANK2, EIF2AK2, MRPS30, CENPE, HIVEP3, CCT4, XKR8, CAP1, TMCC1, EIF4ENIF1, DGKG, USP12, EPSTI1, EIF4A1, LUC7L2, PPM1A, RIF1,
FOXQ1, GADD45A, CENPT, NCAPD3, LAMC2, AGAP3, PLSCR1, NIBAN2, CLCN6, KIAA1217, PJA2, MYB, TELO2, LUM, DDIT3, BRD8, SVEP1, C2orf72, LRRC8A, SPC25, MANSC1, MAP2K1, ILDR2, E2F8, MCM10,
ARL4C, TRIM4, RAD54B, PPP3CB, XK, B3GNT5, AC024575.1, SEC24C, RETSAT, TPBG, HMBS, ADAMTS6, FUT8, TMEM121, HMGA2, BACH1, SEMA5A, FAM204A, CENPM, TRIM14, SLC44A2, APOOL, ZNF680, ARRDC4, RPL13,
NFKBIE, MX2, BLZF1, HERPUD2, TLE4, CFAP300, ME1, TPCN1, TPI1, KCTD1, DNAJB11, CMTM4, KLHL42, GRB2, PALS1, WNT4, SLC9D1, FUT1, CD59, DNAJB14, EXOSC8, EZH2, ESRRG, AMBP, ARCN1,
CHST7, TXNIP, TRAF1, OPA1, ENTPD4, QSOX1, RBM38, RP4-788L13.1, ZFAND1, MATN3, HLA-H, ANKRD37, USP18, NR3C2, RBM12, CASP9, RRAGA, TMTC2, SEC24D, ZFP36L2, FABP1, IFNB1, FAM217B, YAF2, SCHIP1,
ANXA11, KIF20A, GNAZ, SAR1A, UMPS, SPOCK2, OCEL1, DIS3L, AXIN2, PARPBP, DTWD1, EHD1, PATJ, CALU, LARP6, MYADM, IFI44, MIF4GD, ANKRA2, CDK17, KLHL20, MAL, ALG12, FLVCR2, E2F6,
CSTF3, AP3M1, RFC5, KLHL7, DYNC2I1, FDX1, ACD, NEBL, NIPAL3, FAS, GLG1, CDKN1A, FASTKD2, RGS4, IRF1, STEAP2, NCAPD2, CASP1, CMTM8, DHX33, DCK, H4C13, CNOT12, CDC42SE1, TMEM143,
WFDC3, NTN4, STS, VDAC2, RELN, HLA-B, PPP2R5A, DGKD, SERPINE1, ASB2, GLCE, LPGAT1, CYP1B1, ST8SIA2, ACTR2, RUNX2, TCOF1, SLC27A2, UBE2E2, PEA15, DIO3, SSPN, TRIM37, CCNB2, SLC39A7,
ADGRG6, NOL3, CAAP1, ORM1, OSGIN2, CSF2, LANCL1, COCH, CASP6, VPS26A, SS18, ATP6V1A, TTC7B, H4C2, CLU, BDNF, TMEM132A, PON2, ZDHHC16, PLXNA1, IL1RAPL1, VEGFC, FGFRL1, ZBTB44, HPF1,
VAV2, GRK6, NUP88, PDZD11, NEXN, L3HYPDH, ACTR1A, PHF11, EIF4EBP2, SWI5, LRRC20, CUL5, KNL1, GLRX, BACH2, CCNA2, GYG1, VEGFA, NAV3, WDR5, MAN1A2, CCNJ, MVP, ITGB1, MCU,
FOXO1, SMYD3, BFSP1, BMPR2, WDR41, TMEM242, KLK3, HSBP1, BBS9, APOL3, TPGS2, COBLL1, ZDHHC13, LSS, ABCB7, MYBBP1A, CFHR3, ATAD2, MAGEF1, KRTAP1-5, PAM, COX7A2, HMGB1, SLIT2, IARS1,
CEMIP2, MAP2, HMOX1, PPP1CC, CCND1, NFYA, PLA2G4A, AGBL5, PUS7, MFSD1, SMC4, JAK2, AC008074.1, ABHD6, APOC1, RECQL4, NUF2, TYMSOS, FKBP5, LRP8, HERC6, GFM2, S100A4, CXCL2, FYTTD1,
SEC22A, TBL1Y, AZI2, BAG3, PURB, MRPS18B, SERTAD2, SYNE3, POFUT4, PAQR7, SEMA3A, DLL3, ADAM8, GPR37, TMEM255A, TMEM14C, NFAT5, TAPBP, TSC22D2, IMPDH1, PPP1CB, KHK, GPATCH4, GRB10, BAIAP2,
C1S, SPAG1, FHL1, C6orf141, PRKX, MAP1B, RGL1, IRF6, NPM2, SMIM8, ALKBH5, PABPC1, PPP1R3F, GALK2, SLC2A1, CMAS, RPS27A, SET, LGALS3, GDF15, OSTM1, OVOL1, EFNA5, AKR1A1, SOD2,
SLCO3A1, UBE2S, ATG12, PLEKHA3, TRIM6, DIP2B, KIF2C, PHTF1, TMED10, FN1, KCNK1, PTMA, CFLAR, SLC16A2, NSMF, HROB, INTS5, TLK1, ADD1, TREX2, ACOX1, SECISBP2, YTHDF1, PABIR2, DNER,
JUN, TSN, SERPINA1, SEMA4A, GPAM, RRBP1, IDS, RPL9, MFAP1, MT1M, CKAP4, GTF2H1, MATN2, KIF14, RPL19, FANCD2, FADS1, MALL, GBP5, USP24, FKBP1A, ABL2, FGD6, N4BP3, LPXN,
BANK1, USP37, TPM1, STAT2, RRAD, ERMARD, ESM1, N4BP1, C18orf32, TRIM25, NPTX1, PREB, MAPK6, TMEM260, PTGS2, STX6, CHTF18, KIF9, MAIP1, MAP3K3, TBXAS1, CUL3, ZC3HAV1, MOB3C, PARP12,
EFEMP1, SUSD4, PPP2R5B, CLCN7, KRR1, PI3, IFITM1, MXD1, AP2B1, PAFAH1B1, HERPUD1, NUP62, IMPACT, AKAP13, DNAJC3, UBE2C, BCLAF1, PDHA1, PTK2, ARL6IP6, KCTD10, TRAIP, SFTPC, YWHAQ, TUBB2A,
HLA-F, IZUMO4, FRMD6, NCOA4, DNAJC8, REEP4, PSME2, TOPBP1, EEF1A1, CRP, DPH3, GAPDH, RPS6KA4, PODXL, ROBO4, WDR4, FTH1, LDAF1, CLEC2B, BASP1, SSRP1, AC012652.1, NUTF2, DYNLL2, TMPO,
TRIM28, HLA-G, NFE2, JARID2, SLC12A5, SYTL2, PSMC5, CCN3, TMEM41B, PPM1B, SRPRB, FOXN3, HOMER3, FTMT, COMMD4, PSMB8, CDR2, RER1, CEBPB, MCL1, ANKRD10, PLAAT2, NDUFB10, SOAT1, DDX5,
PXDN, TRMT5, GCNT3, NUDT21, PYCR3, SIRPA, BCAS4, PAK6, CCDC14, DNAJB9, ATP6AP2, TBC1D31, DLG2, COL16A1, GNL1, MED22, PCLAF, ENTPD6, SERPINB7, MTFR2, ARL5B, INPP5K, PCYOX1L, FANCI, SRBD1,
RPS6KA3, MT2A, DNMT3B, SAMD9, GART, PIGM, ST3GAL6, POLK, LYST, DPH6, AMZ2, PRC1, EPB41L5, KLHL2, CCL20, PPP3CC, RTP4, UBALD1, MLLT11, ISG20, ETFB, TBC1D19, ARFGEF1, TMEM9B, TRIM13,
ZNF334, NXT2, CDCA7, AURKA, TFPI2, DLX2, RBBP6, ANKS1B, MX1, TTF2, WDR1, SCP2, TOP2A, HIVEP1, ITGB5, DNAJB6, JMJD4, HSPA5, ACTR3, MMP3, PBK, RBMS3, RPS13, NOG, PPP2R2A,
CEPT1, FGA, PORCN, HCFC2, SOCS1, SLC4A4, CCDC90B, FAM107B, CD69, SLC35H1, CTSV, FGFBP1, NT5E, TMC4, SNHG8, MAN2B2, PCDH7, SEMA7A, RAD51AP1, MGLL, PFKFB4, CERK, ASRGL1, MARCHF4, FAU,
FBF1, COX18, DUSP3, FAM234B, MARCKS, GTPBP1, NECTIN3, GALNT3, POMGNT2, PTX3, DEPDC1, DAZAP2, LMO2, MSI1, DDHD2, SGPP1, CDK5RAP2, NPL, KIF15, COLGALT2, MT1E, SPHK1, PLA2G7, PPARG, H2AZ2,
FGF5, PPP2CA, B2M, NLE1, SVBP, MAEA, RTCA, FZD4, SPAST, EPHA7, WDR33, KCTD8, NCK1, TGOLN2, COTL1, NSMCE2, LNPEP, ZNF430, IK, MYD88, SLC52A3, VCP, OLFM1, PBX3, BRCA1,
NHP2, TCAIM, RAD18, RBFOX2, PACSIN2, FZD5, ZBTB47, GGA2, PAK2, GNPAT, YIPF5, SAFB, XRCC1, IL6ST, SP3, ERGIC2, LYRM2, SLC38A5, SPTLC1, P4HA2, BUB1, ATP1B1, RPL13A, ATP2A2, TMEM154,
COL5A1, YY1, SLC20A2, CDKL5, TRIM21, MRPS24, SMAD4, IFIH1, UTP18, UST, NDEL1, HMGCS1, CAD, RPS15A, LTF, RIPPLY3, LRATD1, EDF1, ESCO2, PKIA, RAB31, ZNF586, IFT57, SPINK6, SLC12A2,
UBE2I, MT1A, RAD54L, WDR5B, OMA1, ZFYVE21, PSMD5, TMEM35A, KMO, SHMT1, MTMR6, RND3, CCNE2, SPHAR, ANP32A, THAP2, PARP14, HBG2, PDHX, TMEM129, SMAD1, CD46, PRUNE1, HMMR, P4HB,
NCF2, PTTG2, PEBP1, CDC42EP4, API5, DIPK1A, PITX1, AZGP1, LARP1, APOL2, DNAJA1, DIDO1, MGAT3, ELF2, DYNC2I2, SLC45A3, NFIB, MECP2, XRN1, PDSS2, OXTR, RHOU, EGR1, DHX36, SLC4A7,
CCL26, REC8, WSB2, TNC, PIK3CA, CPNE8, NDUFB5, F2RL1, SLC29A1, LAMP2, PCDH20, TIMP1, STC2, CDC42SE2, IL6R, RPL35A, CYREN, CXCL10, TSPAN9, ANKRD53, CDH11, SYNE1, CLTRN, GPX1, GFPT2,
NIPSNAP2, UBP1, TRIM47, KCNQ1, TOM1, ALDH18A1, PDE4DIP, PSPH, ZMYND19, MATR3, BATF2, CRYZL1, SYNGR3, ZFHX4, ABI2, GTF2B, ZNF544, TEX30, ACBD5, PARP8, BNIP3, NAPB, CENPI, HASPIN, TMEM131,
HSD17B6, NFKBIA, NDC1, TROAP, MRAS, GBP2, LMO4, RASSF5, ZHX1, IRF5, UBE2Q2, RPS11, SAA1, GC, ALYREF, PRDX1, PRMT2IP, LBR, DDIT4, XRCC4, RECK, PDCD2L, GLIS3, KIF23, PKIB,
OASL, NXT1, MEST, CLDN11, AIM2, KRT34, ZCCHC2, ADAR, RPL34, PTPRZ1, FOLR3, FBXO36, USP6, RASSF2, PRMT1, KDM5A, CDC14B, KIAA1191, TNIP2, UBL3, ANKFY1, RPS3, SERTAD4, RASGRP3, CCN2,
ADIPOR2, ATF5, IL1RAP, CETN3, DKC1, CENPN, CREB5, AP1S2, TRAF3IP2, DEPP1, GID4, EIF5A2, CENPQ, EIF1AX, GMPR, ZNF185, TRPT1, FAABTP, SAYSD1, TICRR, KLF4, SPG7, LAMB3, GNS, INPP4B,
PIP4K2A, FN3KRP, DCUN1D5, ADNP, CXCL8, CDC7, NR1D1, SRD5A1, PIK3CB, SP5, SLC48A1, PNO1, GBP3, MYBL1, CA12, SNAP23, STYK1, TDRKH, DYNLT1, CYRIB, PRPS2, TENT5A, RNF182, ARHGEF9, AKR1C4,
ID2, NUP210, C1D, IL6, CCNE1, PRRG1, SLC22A4, CTH, CEACAM1, COMMD10, RPAP1, ENTPD7, GAS6, BDKRB1, HERC5, GBA1, MXI1, CPAP, DDOST, RFC4, GHR, SSX2IP, EEF1G, RAB27B, EZH1,
MCM8, ARL5A, RPS4X, FASN, CDH1, SPON2, CLDN12, PLOD2, TEDC1, KLHL9, TGM2, GNA13, ASGR1, ACYP1, CDT1, OGT, CLIC4, RPS18, EPB41L4B, HMGB3, GPR180, C5orf34, PTPRR, MTMR4, MIGA1,
CEP43, MAPK1, NXPE3, WDHD1, RPS6, EPHA3, YIPF4, PLEKHA4, EGR2, KLHL21, MARCHF2, METTL9, SRP72, PACSIN1, ABHD17C, HMGB2, KIAA0513, TCF19, COL3A1, HPSE, RPL27, TNFSF10, PNPT1, SLC25A11, STOM,
AHNAK2, NMI, NOC3L, RNF185, IFIT5, PSMB9, GPR87, GCHFR, FBL, WDFY1, MILR1, TMEM41A, SNX21, SERPINE2, RRM2, RMI1, PNMA1, HOXA9, LYSMD2, E2F2, TMEM38B, TGFBI, FBRS, ZNF165, ZFP36L1,
DTYMK, PIP4P2, MRPL11, NT5DC2, CTSB, CDK20, SASS6, CENPA, RBSN, TET3, ERRFI1, PAQR5, LIG3, ARHGAP21, HDAC2, FIS1, USP15, MMAA, PRR11, LAGE3, TK2, UAP1, CCDC126, SECTM1, TARBP2,
RHBDL2, SCARB2, ATF3, ARHGEF12, CLDN14, EPAS1, CSMD1, ZBTB34, SGPL1, ZNF365, PRKCE, NDUFV2, CERS6, RAD51, SEC22C, FBXL2, GEM, SIDT1, FSAF1, PTTG1, BIRC3, MYO1E, NBN, ZWINT, SF3B2
